Set: electrocardiography
Species: Homo sapiens
Database: Harmonizome dataset GAD Gene-Disease Associations
Description: Recording of the moment-to-moment electromotive forces of the HEART as projected onto various sites on the body's surface, delineated as a scalar function of time. The recording is monitored by a tracing on slow moving chart paper or by observing it on a cardioscope, which is a CATHODE RAY TUBE DISPLAY. (Experimental Factor Ontology, EFO_0004327)
Set type: disease
Association: gene-disease associations curated from genetic association studies
Measurement: genetic association by data aggregation from genome-wide association and other genetic association studies

Genes (84):
WNT11, GIMAP1, STK32B, MEIS1, MCHR2, RNF207, FRMD4A, SFRP2, NRG1, CDH13, XYLB, SLC1A2, NAMPT, INO80D, SYN3, JAZF1, CAV1, MAX, CSMD1, HDAC9, RASGRF2, ATP1B1, KCNH2, CORO2B, IMMP2L,
SPAG16, TLE1, TET2, CDC50CP, DDX10, VPS37A, THSD7A, FOXO3, KIAA1549, RYR2, TOP2B, C1QTNF7, OR9Q2, CEP85L, MPP7, CTNNA3, AUH, LIG3, NOS1AP, PROM1, EPB41L2, SLC14A2, SCN10A, PTPRD, PTPRQ,
DOCK4, EIF4ENIF1, ADGRD1, ANKS1B, KCNQ1, CMSS1, KCNE1, FILIP1L, MSRB3, NREP, ARHGEF10, APOO, HMCN1, PKHD1, COL8A1, MIR99AHG, MCF2, SCN5A, ADGRL3, FADS1, GRM8, AKT3, ARHGAP10, SCN1A, MICAL2,
ARHGAP24, CPNE4, ARNT2, TBX5, RASGRF1, CPA6, CYP4F2, CLNK, CNOT1
